Organism: Homo sapiens
Source: Harmonizome dataset GO Cellular Component Annotations 2025
Set type: cellular component
Association: gene-cellular component associations from curated gene annotations
Measurement: association by literature curation

Genes (141):
ABHD2 AK8 AKAP4 ATP1A4 ATP1B1 ATP1B3 ATP2B4 BBOF1 C11orf42 CABCOCO1 CATSPER1 CCDC146 CCDC181 CCR6 CFAP107 CFAP126 CFAP141 CFAP144 CFAP161 CFAP20 CFAP210 CFAP221 CFAP251 CFAP276 CFAP45
CFAP52 CFAP53 CFAP58 CFAP61 CFAP65 CFAP68 CFAP70 CFAP74 CFAP77 CFAP90 CFAP95 CIMIP2A CIMIP2C CIMIP4 CLXN CST11 CT55 CUL3 DCDC2C DNAH1 DNAH10 DNAH11 DNAH14 DNAH17 DNAH2
DNAH3 DNAH5 DNAH6 DNAH7 DNAH8 DNAH9 DNAI2 DNAJB13 DNALI1 DNHD1 DRC3 DRC4 DRC5 DRC9 DUSP21 DYNC2H1 DYNLT4 EFCAB6 EFHB EFHC1 EFHC2 ENKUR FHAD1 FLACC1 HVCN1
HYDIN IFT27 IFT88 IQUB IRGC KCNU1 KIF9 LRRC23 LYZL4 LYZL6 MNS1 MORN5 MROH2B NEK5 NME5 NME7 ODAD4 ODF1 ODF2 PIERCE1 PIERCE2 QRICH2 RIBC1 RIBC2 RPGR
RSPH1 RSPH10B RSPH10B2 RSPH3 RSPH4A RSPH6A RSPH9 SAXO1 SAXO2 SAXO4 SPACA3 SPACA5 SPACA9 SPAG8 SPATA19 SPATA3 SPEF1 SPEF2 SSX1 TACR1 TACR2 TCP11 TCP11X1 TCP11X2 TEKT1
TEKT2 TEKT3 TEKT4 TEKT5 TEKTIP1 TEKTL1 TEX55 TPPP2 TSSK3 TSSK6 TTC29 TTLL3 TTLL8 USP26 WBP2NL ZMYND12

Set: 9+2 motile cilium
Link: http://amigo.geneontology.org/amigo/term/GO:0097729
